# transcription pausing by RNA polymerase II

Organism: Gallus gallus
Source: Gene Ontology annotations
Aspect: biological process
Evidence codes: IEA electronic annotation

A transcription halt following transcription initiation but prior to elongation, during which RNA polymerase II pauses approximately 20-60 nucleotides downstream of the transcriptional start site before proceeding into productive elongation. Transcription pausing starts following phosphorylation of the C-terminal domain (CTD) of RNA polymerase II subunit POLR2A at Ser-5 and stops following phosphorylation of POLR2A by the P-TEFb complex.

Genes annotated directly: involved in, IEA (4):
NELFA NELFE SUPT4H1 SUPT5H

Identifier: GO:0160239
Synonyms: promoter proximal pausing by RNA polymerase II
Parent terms: is a RNA biosynthetic process; part of transcription by RNA polymerase II
